Cationic trypsinogen (PRSS1)
Therapeutic Target Database, successful target

Gene: PRSS1
Synonyms: Trypsin-1; Trypsin I; TRYP1; TRY1; TRP1; Serine protease 1; Beta-trypsin
Class: Peptidase
EC number: EC 3.4.21.4
Function: Has activity against the synthetic substrates Boc-Phe-Ser-Arg-Mec, Boc-Leu-Thr-Arg-Mec, Boc-Gln-Ala-Arg-Mec and Boc-Val-Pro-Arg-Mec. The single-chain form is more active than the two-chain form against all of these substrates.

Drugs by highest clinical status
Approved: Bortezomib (inhibitor)
Phase 3: Ulinastatin (modulator); MELAGATRAN (inhibitor)
Phase 2: Alpha-1 antitrypsin (modulator)
Discontinued in Phase 2: Dermolastin (inhibitor)
Discontinued in Phase 1: RWJ-56423 (inhibitor)
Terminated: Patamostat (modulator); BMY-44621 (inhibitor)
Investigative: 6-Styryl-naphthalene-2-carboxamidine (inhibitor); Tert-butyloxy carbonyl-D-Phe-pro-Arg-H (inhibitor); 1,3-Di-p-tolyl-[1,3]diazetidine-2,4-dione (inhibitor); 4-(5-Nitro-indol-1-ylmethyl)-benzamidine (inhibitor); recAAT, PPL Therapeutics/Bayer (modulator); 1-(3-Amino-benzyl)-1H-indole-5-carboxamidine (inhibitor); CVS-2359 (inhibitor); 1-(3-Nitro-benzyl)-1H-indole-5-carboxamidine (inhibitor); 2-(2-Iodo-phenyl)-benzo[d][1,3]oxazin-4-one (inhibitor); 8-Furan-3-yl-6-styryl-naphthalene-2-carboxamidine (inhibitor); Piperidine-1-carboxamidine (inhibitor); 1-Benzyl-1H-indole-5-carboxamidine (inhibitor); 4-Indol-1-ylmethyl-benzamidine (inhibitor); CVS-2139 (inhibitor); 8-Bromo-6-styryl-naphthalene-2-carboxamidine (inhibitor); 2-Propionyl-1H-indole-6-carboxamidine (inhibitor); L-375378 (inhibitor); ATF-HI-8 (modulator); GR-133686 (inhibitor); RWJ-50353 (inhibitor); 1,3-Dibenzyl-[1,3]diazetidine-2,4-dione (inhibitor); PMID3514912C9 (inhibitor); Macrocyclic tripeptide motif (inhibitor); POP-1 (modulator); 4-(3,4-Diethoxy-benzylamino)-benzamidine (inhibitor); JBP-1 (modulator); 4-(4-Benzyloxy-3-methoxy-benzylamino)-benzamidine (inhibitor); Benzamidine (inhibitor); 2-(2-Hydroxy-phenyl)-1H-indole-5-carboxamidine (inhibitor); Grassystatin a (inhibitor)
